Organism: Mus musculus
Source: miEAA, miRWalk GO mature

microRNAs (17):
mmu-let-7b-5p, mmu-miR-122-5p, mmu-miR-15a-5p, mmu-miR-17-5p, mmu-miR-190a-5p, mmu-miR-1a-3p, mmu-miR-24-3p, mmu-miR-26a-5p, mmu-miR-297a-5p, mmu-miR-29a-3p, mmu-miR-29b-3p, mmu-miR-29c-3p, mmu-miR-301b-3p, mmu-miR-30e-5p, mmu-miR-324-3p, mmu-miR-340-5p, mmu-miR-34b-5p

microRNA set: GO0048741 skeletal muscle fiber development
